# Polymorphonuclear leukocyte, Blood

Organism: Homo sapiens
Source: CellMarker 2.0
Tissue: Blood
Condition: normal

Marker genes (1):
- FUT4 (fucosyltransferase 4): reported as CD15; experiment (PMID 31003930)

Cell Ontology: CL:0000094
Papers: Emergence of human infection with Jingmen tick virus in China: A retrospective study. EBioMedicine 2019 (PMID 31003930)
